Organism: Rattus norvegicus
Source: Alliance of Genome Resources disease annotations
Evidence codes: IDA direct assay; IEA electronic annotation; IEP expression pattern; IMP mutant phenotype

Associated genes (43):
- Ace (angiotensin I converting enzyme): implicated, IMP PMID:8665777; IMP PMID:3392211 | marker, IEP PMID:8303709
- Acmsd (aminocarboxymuconate semialdehyde decarboxylase): implicated, IDA PMID:16711654
- Actr2 (actin related protein 2): marker, IEP PMID:19617259
- Agt (angiotensinogen): marker, IEP PMID:8446257
- Angpt1 (angiopoietin 1): marker, IEP PMID:16626513
- Angpt2 (angiopoietin 2): marker, IEP PMID:18929864 | implicated, IDA PMID:18929866
- Apoe (apolipoprotein E): marker, IEP PMID:8413767
- Baiap2 (BAR/IMD domain containing adaptor protein 2): marker, IEP PMID:17569780
- Cat (catalase): marker via orthology, IEA based on CAT (Hsa)
- Ccl1 (C-C motif chemokine ligand 1): marker, IEP PMID:10867541
- Ccl7 (C-C motif chemokine ligand 7): marker, IEP PMID:10867541
- Cd36 (CD36 molecule): marker, IEP PMID:19147991
- Cd59b (CD59b molecule): implicated, IMP PMID:15843577
- Cfh (complement factor H): marker, IEP PMID:22815489
- Cttn (cortactin): marker, IEP PMID:19684413
- Cx3cl1 (C-X3-C motif chemokine ligand 1): marker, IEP PMID:19590241
- Cx3cr1 (C-X3-C motif chemokine receptor 1): marker, IEP PMID:19590241
- Cyp11a1 (cytochrome P450, family 11, subfamily a, polypeptide 1): marker, IEP PMID:16574160
- Cyp27b1 (cytochrome P450, family 27, subfamily b, polypeptide 1): implicated, IDA PMID:1328752
- Ddit3 (DNA-damage inducible transcript 3): marker, IEP PMID:16400006
- Edn1 (endothelin 1): marker, IEP PMID:9175058
- F2 (coagulation factor II, thrombin): implicated, IMP PMID:18541230
- Fas (Fas cell surface death receptor): marker, IEP PMID:16152783
- Gata3 (GATA binding protein 3): implicated via orthology, IEA based on GATA3 (Hsa)
- Gpx1 (glutathione peroxidase 1): marker via orthology, IEA based on GPX1 (Hsa)
- Havcr1 (hepatitis A virus cellular receptor 1): marker, IEP PMID:17213874
- Il1b (interleukin 1 beta): implicated, IDA PMID:22582804
- Lamb2 (laminin subunit beta 2): implicated via orthology, IEA based on Lamb2 (Mmu)
- Lrp2 (LDL receptor related protein 2): marker, IEP PMID:10919857
- Mmp2 (matrix metallopeptidase 2): marker, IEP PMID:9175058
- Nes (nestin): marker, IEP PMID:17637254
- Nphs1 (NPHS1 adhesion molecule, nephrin): marker, IEP PMID:21876538
- Nppa (natriuretic peptide A): marker, IEP PMID:8289999
- Nppb (natriuretic peptide B): marker, IEP PMID:8289999
- Pak2 (p21 (RAC1) activated kinase 2): marker, IEP PMID:20071462
- Pdpn (podoplanin): marker, IEP PMID:9327748
- Podxl (podocalyxin-like): implicated, IDA PMID:19684413; IDA PMID:3976840
- Ptpru (protein tyrosine phosphatase, receptor type, U): marker, IEP PMID:17457373
- Ren (renin): marker, IEP PMID:8446257
- Srebf2 (sterol regulatory element binding transcription factor 2): marker, IEP PMID:19147991
- Star (steroidogenic acute regulatory protein): marker, IEP PMID:16574160
- Vim (vimentin): marker, IEP PMID:16418842
- Xdh (xanthine dehydrogenase): marker, IEP PMID:26121320

Further genes annotated to more specific terms (111):
- Tp53rka (Tp53 tumor protein p53 regulating kinase A)
- Coq8b (coenzyme Q8B)
- Wt1 (WT1 transcription factor)
- Kirrel1 (kirre like nephrin family adhesion molecule 1)
- Acat1 (acetyl-CoA acetyltransferase 1)
- Cmip (c-Maf-inducing protein)
- Ctag2l1 (cancer/testis antigen 2 like 1)
- Trpc6 (transient receptor potential cation channel, subfamily C, member 6)
- Ptgs2 (prostaglandin-endoperoxide synthase 2)
- Kirrel2 (kirre like nephrin family adhesion molecule 2)
- Scnn1a (sodium channel epithelial 1 subunit alpha)
- Coq8a (coenzyme Q8A)
- Mpv17 (mitochondrial inner membrane protein MPV17)
- Cpb2 (carboxypeptidase B2)
- Tp53rkb (tumor protein p53 regulating kinase B)
- Il1rn (interleukin 1 receptor antagonist)
- Kank2 (KN motif and ankyrin repeat domains 2)
- Cdkn1a (cyclin-dependent kinase inhibitor 1A)
- Nr3c1 (nuclear receptor subfamily 3, group C, member 1)
- Lipc (lipase C, hepatic type)
- Sh3kbp1 (SH3 domain-containing kinase-binding protein 1)
- Wdr4 (WDR4 tRNA N7-guanosine methyltransferase non-catalytic subunit)
- Coq6 (coenzyme Q6 monooxygenase)
- Lama5 (laminin subunit alpha 5)
- Scnn1b (sodium channel epithelial 1 subunit beta)
- Apob (apolipoprotein B)
- Tfpi (tissue factor pathway inhibitor)
- Gpx4 (glutathione peroxidase 4)
- Tns2 (tensin 2)
- Nup107 (nucleoporin 107)
- Apoc3 (apolipoprotein C3)
- Il4 (interleukin 4)
- Bglap (bone gamma-carboxyglutamate protein)
- Nup205 (nucleoporin 205)
- Avil (advillin)
- Ppargc1a (PPARG coactivator 1 alpha)
- Nos1 (nitric oxide synthase 1)
- Gpam (glycerol-3-phosphate acyltransferase, mitochondrial)
- Ddc (dopa decarboxylase)
- Il5 (interleukin 5)
- Itsn2 (intersectin 2)
- Emp2 (epithelial membrane protein 2)
- Lgals1 (galectin 1)
- Nup133 (nucleoporin 133)
- Ece1 (endothelin converting enzyme 1)
- Cfi (complement factor I)
- Ednra (endothelin receptor type A)
- Stom (stomatin)
- Wdr73 (WD repeat domain 73)
- Dgke (diacylglycerol kinase epsilon)
- Tbc1d9 (TBC1 domain family member 9)
- Scnn1g (sodium channel epithelial 1 subunit gamma)
- Ctag2 (cancer/testis antigen 2)
- Ccl11 (C-C motif chemokine ligand 11)
- Daam2 (dishevelled associated activator of morphogenesis 2)
- Cfl1 (cofilin 1)
- Mnmip1 (manchette microtubule inner protein 1)
- Gon7 (GON7 subunit of KEOPS complex)
- Gpx3 (glutathione peroxidase 3)
- Il17a (interleukin 17A)
- Alox5 (arachidonate 5-lipoxygenase)
- Nup93 (nucleoporin 93)
- Pla2g7 (phospholipase A2 group VII)
- Il13 (interleukin 13)
- Stoml3 (stomatin like 3)
- Ctns (cystinosin, lysosomal cystine transporter)
- Nup85 (nucleoporin 85)
- Dgat1 (diacylglycerol O-acyltransferase 1)
- Kcnj1 (potassium inwardly-rectifying channel, subfamily J, member 1)
- Arhgdia (Rho GDP dissociation inhibitor alpha)
- Epo (erythropoietin)
- Cd2ap (CD2-associated protein)
- Apoc2 (apolipoprotein C2)
- Tbc1d8b (TBC1 domain family member 8B)
- Nphs2 (NPHS2 stomatin family member, podocin)
- Soat2 (sterol O-acyltransferase 2)
- C13h1orf226 (similar to human chromosome 1 open reading frame 226)
- Magi2 (membrane associated guanylate kinase, WW and PDZ domain containing 2)
- Gp1ba (glycoprotein Ib platelet subunit alpha)
- Tbc1d9b (TBC1 domain family member 9B)
- Coq2 (coenzyme Q2, polyprenyltransferase)
- A2m (alpha-2-macroglobulin)
- Smad1 (SMAD family member 1)
- Apoa1 (apolipoprotein A1)
- Yrdc (yrdC N(6)-threonylcarbamoyltransferase domain containing)
- Gapvd1 (GTPase activating protein and VPS9 domains 1)
- Ptpro (protein tyrosine phosphatase, receptor type, O)
- Alb (albumin)
- Sod2 (superoxide dismutase 2)
- Tnfrsf11b (TNF receptor superfamily member 11B)
- Nup160 (nucleoporin 160)
- Kat2a (lysine acetyltransferase 2A)
- Plce1 (phospholipase C, epsilon 1)
- Smarcal1 (SNF2 related chromatin remodeling annealing helicase 1)
- Ctag2l2 (cancer/testis antigen 2 like 2)
- Ctsl (cathepsin L)
- Nfkbia (NFKB inhibitor alpha)
- Vldlr (very low density lipoprotein receptor)
- Kirrel3 (kirre like nephrin family adhesion molecule 3)
- Tprkb (Tp53rk binding protein)
- Anxa5 (annexin A5)
- Serpinc1 (serpin family C member 1)
- Sgpl1 (sphingosine-1-phosphate lyase 1)
- Igfals (insulin-like growth factor binding protein, acid labile subunit)
- Tbc1d8 (TBC1 domain family, member 8)
- Lage3 (L antigen family, member 3)
- Stat6 (signal transducer and activator of transcription 6)
- Osgep (O-sialoglycoprotein endopeptidase)
- Fat1 (FAT atypical cadherin 1)
- Kat2b (lysine acetyltransferase 2B)
- Nos1ap (nitric oxide synthase 1 adaptor protein)

Disease: nephrosis
A proteinuria that is characterized by the leaking of blood protein into the urine, swelling or edema, and degenerative lesions without inflammation.
Identifier: DOID:2527
Synonyms: nephroses
Parent terms: is a proteinuria
Child terms with annotated genes: hypoparathyroidism-deafness-renal disease syndrome (1); Galloway-Mowat syndrome (14); lipoid nephrosis (6); nephrotic syndrome (105)
